Organism: Homo sapiens
Source: DrugCentral

Targets (13):
- CA6 (carbonic anhydrase 6): pKi 9.1; enzyme
- CA9 (carbonic anhydrase 9): pKi 7.51; enzyme
- CA7 (carbonic anhydrase 7): pKi 8.44; enzyme
- ADRA2A (adrenoceptor alpha 2A): pKi 6.121; gpcr
- DRD4 (dopamine receptor D4): pKi 5.68; gpcr
- CA1 (carbonic anhydrase 1): pKi 5.92; enzyme
- DRD3 (dopamine receptor D3): pKi 8.1; gpcr
- CA3 (carbonic anhydrase 3): pKi 4.97; enzyme
- DRD2 (dopamine receptor D2): antagonist; mechanism of action; pKi 8.12; gpcr
- CA5A (carbonic anhydrase 5A): pKi 6.76; enzyme
- CA12 (carbonic anhydrase 12): pKi 8.41; enzyme
- CA2 (carbonic anhydrase 2): pIC50 7.398; enzyme
- CA5B (carbonic anhydrase 5B): pKi 7.74; enzyme

Compound: sulpiride
